Organism: Gallus gallus
Source: Gene Ontology annotations
Aspect: biological process
Evidence codes: IEA electronic annotation; ISS sequence or structural similarity

Genes annotated directly (2):
- NR1H3 (nuclear receptor subfamily 1 group H member 3): involved in, IEA
- RAB18 (RAB18, member RAS oncogene family): involved in, ISS

Further genes annotated to more specific terms (56):
GPHRB, LRP5, PCSK9, PNLIPRP1, DGAT2, LOC771362, LIPG, LPL, APOB, HNF4A, PNLIPRP3, APOC3, CYP7B1, LIPC, CYP7A1, LOC419888, TSKU, NFE2L1, LDAH, APOA4, CETP, A0A8V1A3Y0, OVOA, OVOB, ABCA5,
MYLIP, ABCG5, ABCA1, PLA2G10, APOA1, GRAMD1B, ABCA2, SIRT1, LAMTOR1, HDAC9, TMEM97, LIMA1, NR1D1, CYP39A1, LCAT, SCARB1, INSIG1, APOA5, LDLRAP1, ABCG4, DISP3, PLA2G12B, EPHX2, A0A8V0ZRJ7, NPC1,
ANGPTL3, RAB7A, ABCG8, RILP, ABCB11, ABCG1

GO term: sterol homeostasis
Any process involved in the maintenance of an internal steady state of sterol within an organism or cell.
Identifier: GO:0055092
Parent terms: is a lipid homeostasis
Child terms with annotated genes: cholesterol homeostasis (57)
